GO term: long-chain fatty acid omega-hydroxylase activity
Species: Xenopus tropicalis
Database: Gene Ontology annotations
Description: Catalysis of the reaction: an omega-methyl-long-chain fatty acid + O2 + reduced [NADPH--hemoprotein reductase] = an omega-hydroxy-long-chain fatty acid + H+ + H2O + oxidized [NADPH--hemoprotein reductase]. A long-chain fatty acid has an aliphatic tail containing 13 to 22 carbons.
Identifier: GO:0102033
Parent terms: is a fatty acid omega-hydroxylase activity
Aspect: molecular function
Evidence codes: IEA electronic annotation

Genes annotated directly (2):
- cyp4v2.2 (cytochrome P450 family 4 subfamily V member 2, gene 2): enables, IEA
- cyp4v2 (cytochrome P450 family 4 subfamily V member 2, gene 1): enables, IEA
